Gene set: Autodegradation of the E3 ubiquitin ligase COP1
Species: Homo sapiens
Database: Harmonizome dataset Reactome Pathways 2014
Link: http://www.reactome.org/PathwayBrowser/#/R-HSA-349425
Set type: pathway

Genes (51):
ATM, COP1, PSMA1, PSMA2, PSMA3, PSMA4, PSMA5, PSMA6, PSMA7, PSMA8, PSMB1, PSMB10, PSMB11, PSMB2, PSMB3, PSMB4, PSMB5, PSMB6, PSMB7, PSMB8, PSMB9, PSMC1, PSMC2, PSMC3, PSMC4,
PSMC5, PSMC6, PSMD1, PSMD10, PSMD11, PSMD12, PSMD13, PSMD14, PSMD2, PSMD3, PSMD4, PSMD5, PSMD6, PSMD7, PSMD8, PSMD9, PSME1, PSME2, PSME3, PSME4, PSMF1, RPS27A, TP53, UBA52, UBB,
UBC
